# ZNF775 (zinc finger protein 775)

Organism: Homo sapiens
Source: ChEA3 tissue library, retina
Content: genes co-expressed with the factor in samples of this tissue

Co-expressed genes (300):
B3GALT4, SIGIRR, TMEM198, IDNK, DHRS12, ZNF688, DENND1A, GXYLT1P4, ZMYND10, AC016909.2, KLHDC9, RP11-54P19.1, DPY19L1P2, HDHD3, PMCHL1, ECT2L, RP11-23J9.7, CNNM2, TMEM53, MDP1, Z97634.3, RP13-93L13.2, ARIH2OS, IFNNP, RP1-27O5.3,
ANKRD16, AC093826.1, RP11-365F18.3, HTATSF1P1, POLHP1, ELOCP33, PRR23C, RP11-613H2.1, RP11-17E4.1, MORN1, RP11-668G10.2, RPL7L1P1, GYPB, RP11-162G10.1, NELFA, TRAPPC12, SLC71A3P, CCDC28B, IFIT6P, OR51I2, HMGB3P14, CROCCP2, CELA2A, TSNARE1, RP11-72B4.2,
RPL23AP35, THAP8, MTCO1P42, VN1R2, TMSB10P1, VPS51, RP11-777B9.4, SLIRP-OT1, RP11-331G2.6, PANO1, MDS2, ZC3H10, RPL23AP23, RPUSD3, MECR, ANKK1, SYCE1L, BOLA3, C6orf163, CRTC1, FGF23, RP11-491H9.3, PPT2, GDF7, RP11-787P24.4,
ADAMTS8, SSUH2, CTXN2, RP11-358D17.1, RP11-462B18.1, RP11-12A20.10, RPEP3, NYAP2, LRRC10, ASB14, DTNB, TRMO, ERBB4, RP11-310N16.1, CHRND, ACTR3B, RAD51AP1P1, IL12B, RP13-401N8.3, AC008171.1, MFSD2B, AK8, AC008759.1, C11orf71, ACTR3BP4,
AP000866.1, PBLD, RP5-828K20.1, DCDC2B, APOF, RP11-339B9.1, TSBP1, RESP18, RP13-198D9.4, RP11-299A16.1, CDCA4P4, ANO3, TYW2, SELENOV, CACYBPP1, FTH1P25, RP1-228P16.7, OTUD6A, DHRS4L1, GRID2, MYOM2, FAM86B1, NEUROD2, TTBK1, AC002543.2,
HS3ST1, RUNX3, TRAJ22, LRRC73, LRRC56, SCB-64M4.1, LIPT1, RP11-617J18.1, SNAI1P1, PER2, FBXL13, PTPN20CP, STAG3L4, GRM4, KIAA0825, ZNF501, DNAJA1P4, ZNF786, CLEC4C, COX5BP3, ENPP7P3, ADAMTS19, AL133244.1, CACNA1I, USP17L7,
SPMIP2, TMPRSS11GP, OR7E59P, XRCC6P4, RP11-503N18.5, ITIH4, RP11-480I12.9, RP11-526D8.11, ACTN3, LL0XNC01-16G2.1, RP11-554L12.3, RP11-307F22.2, VRTN, PHACTR2P1, RP11-382D8.3, RP11-179A10.2, GGT4P, OPN4, TEKT4P2, RP11-777B9.1, PCYOX1L, TIGD3, LILRA4, PCDHGA6, SLC27A3,
TRBV5-8, C6orf52, ZMAT4, FAM90A17, COX14, KCNT1, AC073657.1, AC008686.1, MINAR2, RNF31, GJA10, AC072061.2, MAG, ODCP, RP11-216M21.1, SSX13P, AC018512.1, KLF3P1, NTM, CCDC27, CFAP65, CLEC1B, KRTAP10-5, ABC14-864958H18.2, NDE1P2,
RP11-358L22.2, GLUD2, GSTM5, RP11-666A1.7, TREM2, RP11-831F12.3, LRRC71, RPL3P3, GPR68, ARMC12, IGKV1OR2-118, RASAL3, RP11-8L18.2, RPL21P44, INGX, HSPE1P10, SLC2A9, ALG1L8P, SETP11, AACSP1, AK3P3, RP11-114G11.3, CALHM1, RP5-1092L12.2, PNLIPP1,
C1QTNF4, HBG1, CTC-830E23.1, GGT2P, THNSL2, OR2D3, SCN4B, DPYS, RP1-102G20.2, RP11-445J14.1, AC108868.3, CES3, AC005086.1, Z98941.1, PCDHGA10, RP5-979D14.1, FOLH1, CTD-2272G21.1, AC092159.1, HTR1E, IGLJ1, AKR1C6P, FTLP10, RP5-964H19.2, RP11-12A20.6,
C1orf146, RP11-350G24.2, FABP9, OR1H1P, OBSCN-AS1, OR1F12P, RP4-816N1.8, RP11-119H12.3, A1CF, SYNE4, TTLL10, USP17L27, USP17L28, USP17L29, USP17L30, H1-8, DUSP5P2, AC007238.1, RP11-452D2.1, STN1, RP4-673D20.3, SP7, HARBI1, GPBAR1, DPPA2,
IGKJ5, SNRPGP12, TEX56P, RP11-241F15.3, RP5-1097F14.1, RP11-154D6.2, CTD-2353N24.1, IGHVII-23-1, SAMD13, FCRL6, GAL3ST1, CTC-280C13.1, AC004980.10, EIF4A2P2, SOX18, DDX11L16, DUX4L45, CIROZ, SLC39A4, RP11-1109M24.7, KRTAP5-3, KRT16P2, ASTL, NEPNP, RP11-343B22.2
